Pluripotency cells, Breast
Mus musculus, singleCellBase

Papers: SET Domain-Containing Protein 4 Epigenetically Controls Breast Cancer Stem Cell Quiescence
Tissue: Breast

Markers, PMID 31308046 (6):
- Nanog (Nanog homeobox)
- Sox2 (SRY (sex determining region Y)-box 2)
- Cd24a (CD24a antigen)
- ALDH-1
- Pou5f1 (POU domain, class 5, transcription factor 1)
- Cd44 (CD44 antigen)
